negative regulation of transcription regulatory region DNA binding
Homo sapiens, Harmonizome dataset GO Biological Process Annotations 2023

Any process that stops, prevents or reduces the frequency, rate or extent of transcription regulatory region DNA binding. (Gene Ontology, GO_2000678)

Link: http://amigo.geneontology.org/amigo/term/GO_2000678
Set type: biological process
Association: gene-biological process associations from curated gene annotations
Measurement: association by literature curation

Genes (15):
- SIN3A (SIN3 transcription regulator family member A)
- PSEN1 (presenilin 1)
- PER2 (period circadian regulator 2)
- TAF1 (TATA-box binding protein associated factor 1)
- MAD2L2 (mitotic arrest deficient 2 like 2)
- MSX2 (msh homeobox 2)
- SOX11 (SRY-box transcription factor 11)
- TMSB4X (thymosin beta 4 X-linked)
- HEY2 (hes related family bHLH transcription factor with YRPW motif 2)
- HEY1 (hes related family bHLH transcription factor with YRPW motif 1)
- ZNF593 (zinc finger protein 593)
- GATA1 (GATA binding protein 1)
- DDIT3 (DNA damage inducible transcript 3)
- HAND1 (heart and neural crest derivatives expressed 1)
- ZNF675 (zinc finger protein 675)
